negative regulation of mitochondrial DNA replication
Bos taurus, Gene Ontology annotations

Any process that decreases the rate, frequency or extent of the process in which new strands of DNA are synthesized in the mitochondrion.

Identifier: GO:0090298
Parent terms: is a regulation of mitochondrial DNA replication; is a negative regulation of mitochondrial DNA metabolic process; is a negative regulation of DNA-templated DNA replication
Regulates: negatively regulates mitochondrial DNA replication
Aspect: biological process
Evidence codes: IEA electronic annotation

Genes annotated directly (1):
- LIG3 (DNA ligase 3): involved in, IEA
